Organism: Homo sapiens
Source: Enrichr library Rummagene transcription factors
Set type: gene sets mined from supplementary tables of open-access papers
Resource: https://rummagene.com/

Genes (16):
- APOL6 (apolipoprotein L6)
- CSMD2 (CUB and Sushi multiple domains 2)
- FANCB (FA complementation group B)
- GABRB2 (gamma-aminobutyric acid type A receptor subunit beta2)
- HGSNAT (heparan-alpha-glucosaminide N-acetyltransferase)
- ITGBL1 (integrin subunit beta like 1)
- KIF5C (kinesin family member 5C)
- MAMSTR (MEF2 activating motif and SAP domain containing transcriptional regulator)
- NEK8 (NIMA related kinase 8)
- RBM25 (RNA binding motif protein 25)
- SLFN5 (schlafen family member 5)
- TMEM17 (transmembrane protein 17)
- TPCN1 (two pore segment channel 1)
- TRIM31 (tripartite motif containing 31)
- YEATS2 (YEATS domain containing 2)
- ZSCAN30 (zinc finger and SCAN domain containing 30)

Set: PMC3470785-NIHMS377161-supplement-14.pdf-546-ZBTB1 ZBTB1
Study: PMC3470785
